Organism: Homo sapiens
Source: Rat Genome Database disease ontology annotations
Further genes annotated only to more specific terms: 1479
Evidence codes: EXP inferred from experiment; IAGP association of genotype and phenotype; IDA direct assay; IEP expression pattern; IMP mutant phenotype; ISO sequence orthology

Genes annotated directly (103):
- ACTA2 (actin alpha 2, smooth muscle): EXP from CTD PMID:31697999
- ADAM10 (ADAM metallopeptidase domain 10): EXP from CTD PMID:32715474
- ADCY5 (adenylate cyclase 5): EXP from CTD PMID:25193472
- ADRA2A (adrenoceptor alpha 2A): EXP from CTD PMID:20083574
- ADRA2C (adrenoceptor alpha 2C): EXP from CTD PMID:20083574
- ADRB2 (adrenoceptor beta 2): EXP from CTD PMID:25193472
- AGER (advanced glycosylation end-product specific receptor): ISO PMID:12874465
- AGT (angiotensinogen): EXP from CTD PMID:12414515; ISO PMID:21367774
- AGTR1 (angiotensin II receptor type 1): ISO PMID:21367774; ISO from CTD PMID:9596920
- AGTR2 (angiotensin II receptor type 2): ISO PMID:18327089; ISO PMID:22184331
- AKT1 (AKT serine/threonine kinase 1): EXP from CTD PMID:24448315
- ALB (albumin): EXP from CTD PMID:24309158
- ANGPT1 (angiopoietin 1): EXP from CTD PMID:18480750
- APLN (apelin): EXP from CTD PMID:30634441
- APOE (apolipoprotein E): EXP from CTD PMID:32081687
- ASIP (agouti signaling protein): ISO from CTD PMID:37769864
- ATM (ATM serine/threonine kinase): EXP from CTD PMID:24358288
- ATP6AP2 (ATPase H+ transporting accessory protein 2): EXP from CTD PMID:21795644
- BACH1 (BTB domain and CNC homolog 1): EXP from CTD PMID:38573338
- BDKRB1 (bradykinin receptor B1): ISO PMID:15253105
- BMP10 (bone morphogenetic protein 10): EXP from CTD PMID:31712309
- CA9 (carbonic anhydrase 9): IEP PMID:18483361
- CALR (calreticulin): disease progression, ISO PMID:18563736
- CCL11 (C-C motif chemokine ligand 11): ISO PMID:20832583
- CCN2 (cellular communication network factor 2): ISO PMID:18790236
- CCND2 (cyclin D2): EXP from CTD PMID:16306446
- CD40LG (CD40 ligand): treatment, ISO PMID:17823201
- CDH1 (cadherin 1): EXP from CTD PMID:31697999
- CDKN1B (cyclin dependent kinase inhibitor 1B): ISO PMID:16137007
- CEBPB (CCAAT enhancer binding protein beta): EXP from CTD PMID:29266779
- CHRNA1 (cholinergic receptor nicotinic alpha 1 subunit): EXP from CTD PMID:19690163
- COL18A1 (collagen type XVIII alpha 1 chain): ISO PMID:11592600
- COL1A1 (collagen type I alpha 1 chain): EXP from CTD PMID:20388698
- COL1A2 (collagen type I alpha 2 chain): EXP from CTD PMID:20388698
- COL3A1 (collagen type III alpha 1 chain): EXP from CTD PMID:20388698
- CSF3 (colony stimulating factor 3): EXP from CTD PMID:18785976
- CTNNB1 (catenin beta 1): EXP from CTD PMID:29394407
- CYP11B1 (cytochrome P450 family 11 subfamily B member 1): ISO PMID:16938653
- CYP11B2 (cytochrome P450 family 11 subfamily B member 2): ISO PMID:16938653
- CYP19A1 (cytochrome P450 family 19 subfamily A member 1): EXP from CTD PMID:22028442
- DCN (decorin): EXP from CTD PMID:16005714; ISO PMID:16005714
- DKK3 (dickkopf Wnt signaling pathway inhibitor 3): EXP from CTD PMID:40262053
- FECH (ferrochelatase): EXP from CTD PMID:10464147
- GATA1 (GATA binding protein 1): ISO PMID:15665119
- GPX4 (glutathione peroxidase 4): EXP from CTD PMID:26042203
- HDAC3 (histone deacetylase 3): ISO PMID:24636283
- HDAC4 (histone deacetylase 4): ISO PMID:24636283
- HMOX1 (heme oxygenase 1): EXP from CTD PMID:18784349
- ICAM1 (intercellular adhesion molecule 1): ISO PMID:22844569
- IL13 (interleukin 13): treatment, ISO PMID:12947342
- IL1B (interleukin 1 beta): EXP from CTD PMID:25388157
- IL1RN (interleukin 1 receptor antagonist): EXP from CTD PMID:7637259
- IL4 (interleukin 4): EXP from CTD PMID:24286936; ISO PMID:10486156
- KLF5 (KLF transcription factor 5): severity, ISO PMID:15098654
- KLK1 (kallikrein 1): EXP from CTD PMID:18227104
- LEPR (leptin receptor): EXP from CTD PMID:20567778
- LGALS3 (galectin 3): EXP from CTD PMID:27870162
- LIPA (lipase A, lysosomal acid type): EXP from CTD PMID:35679793
- LUM (lumican): ISO PMID:12645630; ISO PMID:1385211
- MAP2K7 (mitogen-activated protein kinase kinase 7): EXP from CTD PMID:21284947
- MIR133A1 (microRNA 133a-1): EXP from CTD PMID:19893015
- MIR155 (microRNA 155): ISO PMID:28947593
- MIR21 (microRNA 21): EXP from CTD PMID:23469132
- MIR217 (microRNA 217): EXP from CTD PMID:26891083
- MIR30D (microRNA 30d): EXP from CTD PMID:31697999
- MIR30E (microRNA 30e): EXP from CTD PMID:31697999
- MIRLET7F2 (microRNA let-7f-2): ISO from CTD PMID:31570982
- MMP2 (matrix metallopeptidase 2): ISO PMID:20108118
- MMP9 (matrix metallopeptidase 9): ISO PMID:20108118
- NOTCH2 (notch receptor 2): EXP from CTD PMID:32715474
- NPR1 (natriuretic peptide receptor 1): EXP from CTD PMID:20881240
- PARP1 (poly(ADP-ribose) polymerase 1): ISO PMID:21613422
- PDGFB (platelet derived growth factor subunit B): EXP from CTD PMID:22004089; IDA PMID:8644858; IEP PMID:11780721; 1 more
- PDGFD (platelet derived growth factor D): EXP from CTD PMID:25280005
- PHB1 (prohibitin 1): IEP PMID:17043753
- PHKG2 (phosphorylase kinase catalytic subunit gamma 2): IAGP PMID:9384616
- PHOX2A (paired like homeobox 2A): IAGP PMID:11600883
- PIK3CG (phosphatidylinositol-4,5-bisphosphate 3-kinase catalytic subunit gamma): EXP from CTD PMID:12963636; ISO PMID:21866628
- PPARG (peroxisome proliferator activated receptor gamma): ISO PMID:18360056; ISO PMID:18511847
- PTGS2 (prostaglandin-endoperoxide synthase 2): EXP from CTD PMID:11872629; ISO PMID:18462380
- REN (renin): EXP from CTD PMID:12414515
- RHOA (ras homolog family member A): ISO PMID:17184496
- S1PR2 (sphingosine-1-phosphate receptor 2): EXP from CTD PMID:37169277
- SFRP1 (secreted frizzled related protein 1): EXP from CTD PMID:30377735
- SIRT1 (sirtuin 1): EXP from CTD PMID:20651248
- SIRT6 (sirtuin 6): EXP from CTD PMID:35798905
- SLC27A2 (solute carrier family 27 member 2): EXP from CTD PMID:28871336
- SOCS3 (suppressor of cytokine signaling 3): ISO PMID:16012948
- SOD2 (superoxide dismutase 2): EXP from CTD PMID:19293248
- SOD3 (superoxide dismutase 3): IDA PMID:11880297
- SPHK1 (sphingosine kinase 1): EXP from CTD PMID:19657322
- SPP1 (secreted phosphoprotein 1): ISO PMID:15123578
- STAT3 (signal transducer and activator of transcription 3): EXP from CTD PMID:24448315
- STAT6 (signal transducer and activator of transcription 6): ISO PMID:10486156
- TAC1 (tachykinin precursor 1): EXP from CTD PMID:28647476
- TGFB1 (transforming growth factor beta 1): EXP from CTD PMID:10469268; IDA PMID:2054795; IMP PMID:9389733; 1 more
- THBS1 (thrombospondin 1): EXP from CTD PMID:16005714
- THG1L (tRNA-histidine guanylyltransferase 1 like): EXP from CTD PMID:21784897
- TLR4 (toll like receptor 4): EXP from CTD PMID:27585667
- TNF (tumor necrosis factor): EXP from CTD PMID:18034274
- TPH1 (tryptophan hydroxylase 1): ISO PMID:21518801
- TRPC6 (transient receptor potential cation channel subfamily C member 6): EXP from CTD PMID:39226116
- VIM (vimentin): EXP from CTD PMID:28450285

Disease: Fibrosis
Any pathological condition where fibrous connective tissue invades any organ, usually as a consequence of inflammation or other injury.
Identifier: DOID:9000784
Synonyms: fibroses
Parent terms: is a Pathologic Processes
Child terms with annotated genes: renal fibrosis (177); congenital fibrosis of the extraocular muscles (13); pulmonary fibrosis (266); liver cirrhosis (1194); Peritoneal Fibrosis (18); Cardiac Fibrosis (62); Cicatrix (59); Dermal Fibrosis (3); Retroperitoneal Fibrosis (1); Cholangiofibrosis (5); Nephrogenic Fibrosing Dermopathy (6); FINCA Syndrome (1); Subretinal Fibrosis (2)
